microRNA set: positive regulation of NLRP3 inflammasome complex assembly
Species: Homo sapiens
Database: miEAA, miRPathDB GO Biological process mature

microRNAs (2):
hsa-miR-23a-3p hsa-miR-23b-3p
